ATP6V1B1
Homo sapiens, Enrichr library BioPlex 2017

Set type: proteins that physically interact with the named protein or belong to its complex
Resource: http://bioplex.hms.harvard.edu/

Genes (17):
ATP6V0A1 ATP6V0A2 ATP6V1A ATP6V1B2 ATP6V1C1 ATP6V1C2 ATP6V1D ATP6V1E1 ATP6V1E2 ATP6V1F ATP6V1G1 ATP6V1G2 CCT2 DMXL1 NCOA7 SVIP WDR7
